Organism: Homo sapiens
Source: miEAA, miRTarBase mature

microRNAs (1):
- hsa-miR-324-3p

microRNA set: CACNA1I
